GO0043008 atp dependent protein binding
Homo sapiens, miEAA, miRWalk GO mature

microRNAs (18):
hsa-miR-23b-3p hsa-miR-193b-3p hsa-miR-130b-3p hsa-miR-7-5p hsa-miR-1229-3p hsa-miR-148a-3p hsa-miR-215-5p hsa-miR-615-3p hsa-miR-15b-5p hsa-miR-16-5p hsa-miR-324-3p hsa-miR-93-3p hsa-miR-148b-3p hsa-miR-34a-5p hsa-miR-31-5p hsa-miR-151a-3p hsa-miR-192-5p hsa-miR-93-5p
